GO term: endopeptidase Clp complex
Species: Rattus norvegicus
Database: Gene Ontology annotations
Description: A protein complex comprised of members of the ClpX, ClpC, ClpD, ClpP or ClpR protein families. ClpPs are the proteolytic subunit of active complexes, and ClpA and ClpX form the regulatory subunits. Enzymatically active and inactive complexes can form.
Identifier: GO:0009368
Parent terms: is a catalytic complex
Child terms with annotated genes: mitochondrial endopeptidase Clp complex (1)
Aspect: cellular component
Evidence codes: IBA biological aspect of ancestor; IEA electronic annotation; ISO sequence orthology; ISS sequence or structural similarity

Genes annotated directly (2):
- Clpp (caseinolytic mitochondrial matrix peptidase proteolytic subunit): part of, IBA; IEA; ISO
- Clpx (caseinolytic mitochondrial matrix peptidase chaperone subunit X): part of, ISS; ISO
